positive regulation of glycoprotein biosynthetic process
Caenorhabditis elegans, Gene Ontology annotations

Any process that increases the rate, frequency, or extent of the chemical reactions and pathways resulting in the formation of a glycoprotein, a protein that contains covalently bound glycose (i.e. monosaccharide) residues; the glycose occurs most commonly as oligosaccharide or fairly small polysaccharide but occasionally as monosaccharide.

Identifier: GO:0010560
Parent terms: is a positive regulation of macromolecule biosynthetic process; is a regulation of glycoprotein biosynthetic process; is a positive regulation of glycoprotein metabolic process
Regulates: positively regulates glycoprotein biosynthetic process
Aspect: biological process
Evidence codes: IMP mutant phenotype

Genes annotated directly (1):
- mig-23 (Nucleoside-diphosphatase mig-23): involved in, IMP PMID:14688791
